# Cell death signalling via NRAGE, NRIF and NADE

Organism: Rattus norvegicus
Source: Reactome, Enrichment Map gene sets
Note: members projected from human orthologs

Genes (70):
- Abr (ABR activator of RhoGEF and GTPase)
- Akap13 (A-kinase anchoring protein 13)
- Aph1a (aph-1A gamma-secretase subunit)
- Arhgef1 (Rho guanine nucleotide exchange factor 1)
- Arhgef10 (Rho guanine nucleotide exchange factor 10)
- Arhgef10l (Rho guanine nucleotide exchange factor 10 like)
- Arhgef11 (Rho guanine nucleotide exchange factor 11)
- Arhgef12 (Rho guanine nucleotide exchange factor 12)
- Arhgef15 (Rho guanine nucleotide exchange factor 15)
- Arhgef16 (Rho guanine nucleotide exchange factor 16)
- Arhgef17 (Rho guanine nucleotide exchange factor 17)
- Arhgef19 (Rho guanine nucleotide exchange factor 19)
- Arhgef2 (Rho/Rac guanine nucleotide exchange factor 2)
- Arhgef25 (Rho guanine nucleotide exchange factor 25)
- Arhgef26 (Rho guanine nucleotide exchange factor 26)
- Arhgef3 (Rho guanine nucleotide exchange factor 3)
- Arhgef33 (Rho guanine nucleotide exchange factor 33)
- Arhgef37 (Rho guanine nucleotide exchange factor 37)
- Arhgef38 (Rho guanine nucleotide exchange factor 38)
- Arhgef39 (Rho guanine nucleotide exchange factor 39)
- Arhgef5 (Rho guanine nucleotide exchange factor 5)
- Arhgef6 (Rac/Cdc42 guanine nucleotide exchange factor 6)
- Arhgef7 (Rho guanine nucleotide exchange factor 7)
- Arhgef9 (Cdc42 guanine nucleotide exchange factor 9)
- Bad (BCL2-associated agonist of cell death)
- Bcl2l11 (Bcl2-like 11)
- Bex3 (brain expressed X-linked 3)
- Casp2 (caspase 2)
- Casp3 (caspase 3)
- Ect2 (epithelial cell transforming 2)
- Fgd1 (FYVE, RhoGEF and PH domain containing 1)
- Fgd2 (FYVE, RhoGEF and PH domain containing 2)
- Fgd3 (FYVE, RhoGEF and PH domain containing 3)
- Fgd4 (FYVE, RhoGEF and PH domain containing 4)
- Gna13 (G protein subunit alpha 13)
- Itgb3bp (integrin subunit beta 3 binding protein)
- Itsn1 (intersectin 1)
- Kalrn (kalirin, RhoGEF kinase)
- Mapk8 (mitogen-activated protein kinase 8)
- Mcf2 (MCF.2 cell line derived transforming sequence)
- Mcf2l (MCF.2 cell line derived transforming sequence-like)
- Ncstn (nicastrin)
- Net1 (neuroepithelial cell transforming 1)
- Ngef (neuronal guanine nucleotide exchange factor)
- Ngf (nerve growth factor)
- Ngfr (nerve growth factor receptor)
- Obscn (obscurin, cytoskeletal calmodulin and titin-interacting RhoGEF)
- Plekhg2 (pleckstrin homology and RhoGEF domain containing G2)
- Plekhg5 (pleckstrin homology and RhoGEF domain containing G5)
- Prex1 (phosphatidylinositol-3,4,5-trisphosphate-dependent Rac exchange factor 1)
- Psen1 (presenilin 1)
- Psen2 (presenilin 2)
- Psenen (presenilin enhancer gamma secretase subunit)
- Rac1 (Rac family small GTPase 1)
- Rasgrf2 (RAS protein-specific guanine nucleotide-releasing factor 2)
- Rps27a (ribosomal protein S27a)
- Sos1 (SOS Ras/Rac guanine nucleotide exchange factor 1)
- Sos2 (SOS Ras/Rho guanine nucleotide exchange factor 2)
- Sqstm1 (sequestosome 1)
- Tiam1 (TIAM Rac1 associated GEF 1)
- Tiam2 (TIAM Rac1 associated GEF 2)
- Traf6 (TNF receptor associated factor 6)
- Trio (trio Rho guanine nucleotide exchange factor)
- Ubb (ubiquitin B)
- Ubbl1 (ubiquitin B like 1)
- Ubc (ubiquitin C)
- Vav1 (vav guanine nucleotide exchange factor 1)
- Vav2 (vav guanine nucleotide exchange factor 2)
- Vav3 (vav guanine nucleotide exchange factor 3)
- Ywhae (tyrosine 3-monooxygenase/tryptophan 5-monooxygenase activation protein, epsilon)

Identifier: R-RNO-204998.1
